Organism: Rattus norvegicus
Source: Rat Genome Database disease ontology annotations
Evidence codes: IEP expression pattern

Genes annotated directly (2):
- Ihh (Indian hedgehog signaling molecule): IEP PMID:23992905
- Cited2 (Cbp/p300 interacting transactivator with ED-rich tail 2): IEP PMID:19607804

Disease: Mandibular Fractures
Fractures of the lower jaw.
Identifier: DOID:9005639
Synonyms: Mandibular Fracture
Parent terms: is a Jaw Fractures
